Transcription factor: SHOX2 (SHOX homeobox 2)
Species: Homo sapiens
Database: ChEA3, Enrichr query co-occurrence library
Content: the 300 genes that most often appear with the factor in gene lists submitted for enrichment analysis

Co-occurring genes (298):
EBF1, TWIST1, COL1A1, LPAR1, AURKB, EGR1, EBF3, THBS1, PRRX1, NR2F1, CXXC1, PTP4A3, TBX15, CACNA1A, POU4F1, LHX2, PITX2, TBX18, SIX1, SOX9, SERPINE2, DLEC1, ZIC1, NR4A2, MSX1,
PDGFRA, SLIT2, OSER1, EN1, DDR2, NR2F2, TNC, FOXC1, FN1, CDH11, FOS, CYP1B1, GATA3, MME, ADAM12, FST, LOXL2, NRN1, VCAN, NCOA3, CXCL10, FGFR1, TFAP2A, COL1A2, ZIC2,
MEIS2, CYP26B1, DLX1, COL5A1, CCN2, LEF1, KIF26B, IGFBP5, IRX3, LOX, LRIG1, PXDN, NFIB, DPYSL3, COL3A1, SFRP1, COL12A1, IGFBP3, PCDHB16, EBF2, COL5A2, ENPP2, CXCL12, CDKN1A, PLPPR3,
MEIS1, SOX11, RUNX1T1, PRDM1, OSR2, INHBA, TCF7L2, COL11A1, FOXD1, THBS2, IRX5, SFRP2, EGR2, DCN, ZFHX4, GREM1, HHAT, SATB2, COL6A3, LHX9, MECOM, ANK1, PTX3, BDNF, EPHA3,
MEF2C, ONECUT2, SULF1, FLRT2, CDH2, WNT5A, SERPINB8, COL6A2, NFIA, POSTN, GJA1, NPPC, ZEB2, JAG1, ACTA2, PAX6, CCN1, DUSP4, ALDH1A2, HMGA2, ID3, FOXP2, FZD1, DLX2, HOOK2,
CTHRC1, SPARC, COL8A1, RUNX2, IGFBP2, SPOCK1, ID4, SNAI2, HEY1, HAS2, SERPINE1, CPA4, SLC6A2, IRX2, ANGPT1, SEMA3A, CADM1, KLF4, ISL1, FBN1, CCDC80, MAFB, PTN, NELL2, SOX4,
TGFBI, GBX2, NCAM1, DPYSL2, BHLHE40, AKAP12, COL6A1, LUM, NPRL3, RGS16, HOXA10, PCDH7, PXMP2, TINAGL1, DACT1, COL14A1, CXCR4, PENK, PAX3, ATF3, COL4A1, IGF1, IGFBP4, MMP2, RORA,
EFNA5, SMIM29, ADAMTS1, SLC7A11, LHX1, ALCAM, SATB1, PLXNA1, ADM, BMP4, RUNX1, KCNMA1, TRPS1, GATD3, DUSP6, SULF2, ZFHX3, FGFR2, GASK1B, JUN, GATA2, MGP, SGK1, PCOLCE2, LAMA4,
EPHA4, RELN, GAS1, LGALSL, TIMP3, CCL2, ROBO1, FAP, ID2, FBN2, TGFB2, PPARG, COL4A2, RGS4, NFIX, CAV1, MRC2, EDIL3, FANCA, BCL11A, BMP2, TBX2, CCN4, EFNA2, BNC2,
CHEK2, LGALS12, PAPPA, CCND2, LPL, BASP1, MRTFA, FOXF2, GLI2, MLF2, SERPINF1, NPTX2, EYA4, POLR2D, SEMA3C, EFEMP1, IRX1, DKK1, PROX1, SLIT1, HOXC6, HOXC4, TFAP2B, KAZALD1, DCLK1,
DAB2, MYL9, STMN2, PEG10, BMPER, PTGS2, HOXA5, ADAMTS5, DNPEP, BMP7, CNTN1, MEST, UNC5B, TRIB2, LRRC17, EFNB2, LGALS3BP, EDN1, PRKCSH, CRABP2, VCAM1, TGFBR3, EMP1, EMX2, DKK2,
FOSB, PITX1, THY1, EGFR, FZD9, ETV1, MSX2, MAF, EPAS1, AFF3, KIF5C, ID1, CDKN2B, SORCS2, TAGLN, STC2, HIC1, PGF, HLX, SOX2, CADPS2, COL2A1, RND3
